Organism: Homo sapiens
Source: Harmonizome dataset GO Biological Process Annotations
Set type: biological process
Association: gene-biological process associations from curated gene annotations
Measurement: association by literature curation

Genes (27):
IL27 BCL6 SOCS5 TNFSF4 IL4 RC3H1 IL23R RIPK2 CD80 IL12B RARA SASH3 IL4R MYB IL12RB1 PRKCZ IL6 GATA3 IL23A CD83 CD86 HLX NCKAP1L JAK3 IRF4
FOXP3 CCL19

Gene set: regulation of cd4-positive, alpha-beta t cell differentiation
Any process that modulates the frequency, rate, or extent of CD4-positive, alpha-beta T cell differentiation. (Gene Ontology, GO_0043370)
Link: http://amigo.geneontology.org/amigo/term/GO:0043370
